# alcoholic neuropathy

Organism: Homo sapiens
Source: Rat Genome Database disease ontology annotations
Evidence codes: ISO sequence orthology

A condition where damage to the peripheral nervous system (including the peripheral elements of the autonomic nervous system) is associated with chronic ingestion of alcoholic beverages. The disorder may be caused by a direct effect of alcohol, an associated nutritional deficiency, or a combination of factors. Clinical manifestations include variable degrees of weakness; ATROPHY; PARESTHESIAS; pain; loss of reflexes; sensory loss; diaphoresis; and postural hypotension. (From Arch Neurol 1995;52(1):45-51; Adams et al., Principles of Neurology, 6th ed, p1146)

Genes annotated directly (5):
- NR3C1 (nuclear receptor subfamily 3 group C member 1): treatment, ISO PMID:18093169
- GRM5 (glutamate metabotropic receptor 5): ISO PMID:17081689
- IGF1 (insulin like growth factor 1): ISO PMID:23016131
- IGF1R (insulin like growth factor 1 receptor): ISO PMID:23016131
- IGF2 (insulin like growth factor 2): ISO PMID:23016131

Identifier: DOID:14183
Synonyms: alcoholic axonal neuropathies; Alcoholic Axonal Neuropathy; Alcoholic Neuropathies; Alcoholic Polyneuritides; Alcoholic Polyneuritis; Alcoholic Polyneuropathies
Parent terms: is a polyneuropathy; is a inflammatory and toxic neuropathy; is a Alcohol-Induced Disorders, Nervous System
